Metachromatic leukodystrophy, juvenile form
Homo sapiens, Orphanet rare diseases and associated genes

A subtype of Metachromatic leukodystrophy characterized by progressive psychomotor regression with an onset between 30 months and 16 years of age, often beginning with behavioral abnormalities or deterioration of school performance. Further manifestations are ataxia, gait disturbances, reduced deep tendon reflexes, spasticity, seizures, paralysis, dementia, and loss of speech, vision, and hearing, eventually resulting in complete loss of motor and cognitive skills, and decerebration. The rate of deterioration is variable with possible survival up to the third decade of life.

Identifier: ORPHA:309263
Parent terms: is a Metachromatic leukodystrophy

Associated genes (2):
- ARSA (arylsulfatase A): disease-causing germline mutation(s) (loss of function), PMID:20301309
- PSAP (prosaposin): disease-causing germline mutation(s), PMID:24478108
